urinary tract infection
Xenopus laevis, Alliance of Genome Resources disease annotations

An urinary system disease that is characterized by an infection in any part of the urinary system, including the kidneys, ureters, bladder or urethra.

Identifier: DOID:0080784
Synonyms: urinary tract infections; UTI
Parent terms: is a bacterial infectious disease; is a urinary system disease
Child terms with annotated genes: urinary schistosomiasis (4)
Evidence codes: IEA electronic annotation

Associated genes (4):
- tlr2.L (toll like receptor 2 L homeolog): implicated via orthology, IEA based on TLR2 (Hsa)
- tlr2.S (toll like receptor 2 S homeolog): implicated via orthology, IEA based on TLR2 (Hsa)
- cxcl8a.L (C-X-C motif chemokine ligand 8a gene 1 L homeolog): implicated via orthology, IEA based on CXCL8 (Hsa)
- cxcl8a.S (C-X-C motif chemokine ligand 8a gene 1 S homeolog): implicated via orthology, IEA based on CXCL8 (Hsa)

Further genes annotated to more specific terms (4):
- ctla4.L (cytotoxic T-lymphocyte associated protein 4 L homeolog)
- ctla4.S (cytotoxic T-lymphocyte associated protein 4 S homeolog)
- stat6.L (signal transducer and activator of transcription 6 L homeolog)
- stat6.S (signal transducer and activator of transcription 6 S homeolog)
